microRNA: mmu-miR-707
Species: Mus musculus
Database: DIANA-TarBase v9

Targets supported by HITS-CLIP (1):
- Lif (leukemia inhibitory factor)
